Organism: Homo sapiens
Source: Harmonizome dataset DrugBank Drug Targets
Set type: drug
Association: protein-drug associations by manual literature curation
Measurement: association by literature curation

Genes (22):
- CYP2A6 (cytochrome P450 family 2 subfamily A member 6)
- CYP2E1 (cytochrome P450 family 2 subfamily E member 1)
- GABRA1 (gamma-aminobutyric acid type A receptor subunit alpha1)
- GABRA2 (gamma-aminobutyric acid type A receptor subunit alpha2)
- GABRA3 (gamma-aminobutyric acid type A receptor subunit alpha3)
- GABRA4 (gamma-aminobutyric acid type A receptor subunit alpha4)
- GABRA5 (gamma-aminobutyric acid type A receptor subunit alpha5)
- GABRA6 (gamma-aminobutyric acid type A receptor subunit alpha6)
- GABRB1 (gamma-aminobutyric acid type A receptor subunit beta1)
- GABRB2 (gamma-aminobutyric acid type A receptor subunit beta2)
- GABRB3 (gamma-aminobutyric acid type A receptor subunit beta3)
- GABRD (gamma-aminobutyric acid type A receptor subunit delta)
- GABRE (gamma-aminobutyric acid type A receptor subunit epsilon)
- GABRG1 (gamma-aminobutyric acid type A receptor subunit gamma1)
- GABRG2 (gamma-aminobutyric acid type A receptor subunit gamma2)
- GABRG3 (gamma-aminobutyric acid type A receptor subunit gamma3)
- GABRP (gamma-aminobutyric acid type A receptor subunit pi)
- GABRQ (gamma-aminobutyric acid type A receptor subunit theta)
- GABRR1 (gamma-aminobutyric acid type A receptor subunit rho1)
- GABRR2 (gamma-aminobutyric acid type A receptor subunit rho2)
- GABRR3 (gamma-aminobutyric acid type A receptor subunit rho3)
- SLC22A2 (solute carrier family 22 member 2)

Set: Flurazepam
Link: http://www.drugbank.ca/drugs/DB00690
